Relations of Homo sapiens PDE2A in curated interaction databases, through Pathway Commons

PDE2A interacts with A2M (BioGRID) [PMID 33087821]; ABCB10 (BioGRID) [PMID 33087821]; ABCC1 (BioGRID) [PMID 33087821]; ABCC5 (BioGRID) [PMID 33087821]; AIP (IntAct) [PMID 17329248]; ANO6 (BioGRID) [PMID 33087821]; APAF1 (BioGRID) [PMID 33087821]; ATAD3A (BioGRID) [PMID 33087821]; ATG3 (BioGRID) [PMID 33087821]; ATG9A (BioGRID) [PMID 33087821]; ATP12A (BioGRID) [PMID 33087821]; ATP9B (BioGRID) [PMID 33087821]; B3GAT3 (BioGRID) [PMID 33087821]; BAIAP2 (BioGRID) [PMID 33087821]; BCL2L1 (BioGRID) [PMID 33087821]; CAV1 (BioGRID) [PMID 33087821]; CAV2 (BioGRID) [PMID 33087821]; CCDC127 (BioGRID) [PMID 33087821]; CDIPT (BioGRID) [PMID 33087821]; CHCHD3 (BioGRID) [PMID 33087821]; CHMP2A (BioGRID) [PMID 33087821]; CHMP5 (BioGRID) [PMID 33087821]; CISD1 (BioGRID) [PMID 33087821]; COL11A1 (BioGRID) [PMID 33087821]; COX15 (BioGRID) [PMID 33087821].
PDE2A interacts with CYP20A1 (BioGRID) [PMID 33087821]; DAZAP2 (BioGRID) [PMID 33087821]; EMC1 (BioGRID) [PMID 33087821]; EPHA2 (BioGRID) [PMID 33087821]; EPS8 (BioGRID) [PMID 33087821]; ERGIC1 (BioGRID) [PMID 33087821]; FADS2 (BioGRID) [PMID 33087821]; FADS3 (BioGRID) [PMID 33087821]; FUT8 (BioGRID) [PMID 33087821]; GALNT1 (BioGRID) [PMID 33087821]; GBA1 (BioGRID) [PMID 33087821]; GHITM (BioGRID) [PMID 33087821]; GLT8D1 (BioGRID) [PMID 33087821]; GOLT1B (BioGRID) [PMID 33087821]; HS2ST1 (BioGRID) [PMID 33087821]; HUWE1 (BioGRID) [PMID 33087821]; IMMT (BioGRID) [PMID 33087821]; ITCH (BioGRID) [PMID 33087821]; ITSN1 (IntAct) [PMID 35914814]; LPCAT3 (BioGRID) [PMID 33087821]; MFF (BioGRID) [PMID 33087821]; MFSD10 (BioGRID) [PMID 33087821]; MLF2 (BioGRID) [PMID 33087821]; MON2 (BioGRID) [PMID 33087821]; MOV10 (BioGRID) [PMID 22658674].
PDE2A interacts with MTARC2 (BioGRID) [PMID 33087821]; MTX2 (BioGRID) [PMID 33087821]; MVB12B (BioGRID) [PMID 33087821]; MYH2 (BioGRID) [PMID 33087821]; NDUFV1 (BioGRID) [PMID 33087821]; NNT (BioGRID) [PMID 33087821]; NUFIP1 (IntAct/BioGRID) [PMID 26186194, 28514442, 33961781]; NXF1 (BioGRID) [PMID 22658674]; OBI1 (IntAct) [PMID 31413325]; OCIAD1 (BioGRID) [PMID 33087821]; ORMDL3 (BioGRID) [PMID 33087821]; OSBPL5 (BioGRID) [PMID 33087821]; PACC1 (BioGRID) [PMID 33087821]; PEDS1 (BioGRID) [PMID 33087821]; PEX2 (BioGRID) [PMID 33087821]; PHB2 (BioGRID) [PMID 33087821]; PIP4P2 (BioGRID) [PMID 33087821]; PLSCR1 (BioGRID) [PMID 33087821]; PLSCR3 (BioGRID) [PMID 33087821]; PPM1L (BioGRID) [PMID 33087821]; PRAF2 (BioGRID) [PMID 33087821]; PRKN (BioGRID) [PMID 33087821]; PRUNE2 (BioGRID) [PMID 33087821]; PTRH2 (BioGRID) [PMID 33087821]; RDH13 (BioGRID) [PMID 33087821].
PDE2A interacts with RELL1 (BioGRID) [PMID 33087821]; RNF121 (BioGRID) [PMID 33087821]; RNF26 (BioGRID) [PMID 33087821]; SAMM50 (BioGRID) [PMID 33087821]; SARAF (BioGRID) [PMID 33087821]; SDCBP (BioGRID) [PMID 33087821]; SEC62 (BioGRID) [PMID 33087821]; SFXN3 (BioGRID) [PMID 33087821]; SLC12A4 (BioGRID) [PMID 33087821]; SLC12A6 (BioGRID) [PMID 33087821]; SLC25A20 (BioGRID) [PMID 33087821]; SLC25A24 (BioGRID) [PMID 33087821]; SLC31A1 (BioGRID) [PMID 33087821]; SLC35A3 (BioGRID) [PMID 33087821]; SLC38A7 (BioGRID) [PMID 33087821]; SLX4IP (BioGRID) [PMID 31495888]; SMARCAD1 (BioGRID) [PMID 33087821]; STEAP3 (BioGRID) [PMID 33087821]; STX10 (BioGRID) [PMID 33087821]; STX16 (BioGRID) [PMID 33087821]; TAOK2 (BioGRID) [PMID 33087821]; TFRC (BioGRID) [PMID 33087821]; TMED1 (BioGRID) [PMID 33087821]; TMED5 (BioGRID) [PMID 33087821]; TMEM165 (BioGRID) [PMID 33087821].
PDE2A interacts with TMX3 (BioGRID) [PMID 33087821]; TNRC6A (BioGRID) [PMID 33087821]; TOM1 (BioGRID) [PMID 33087821]; TOP3B (BioGRID) [PMID 35748872]; TSG101 (BioGRID) [PMID 33087821]; TTC1 (BioGRID) [PMID 33087821]; UBE2G2 (BioGRID) [PMID 33087821]; UXS1 (BioGRID) [PMID 33087821]; VAPA (BioGRID) [PMID 33087821]; VCAM1 (BioGRID) [PMID 33087821]; VPS28 (BioGRID) [PMID 33087821]; VPS37C (BioGRID) [PMID 33087821]; ZC3H7B (BioGRID) [PMID 33087821].